Organism: Bos taurus
Source: Gene Ontology annotations
Aspect: molecular function
Evidence codes: IEA electronic annotation; ISS sequence or structural similarity

Genes annotated directly (8):
- BRPF1 (bromodomain and PHD finger containing 1): contributes to, IEA
- KAT8 (lysine acetyltransferase 8): contributes to, IEA
- ING3 (inhibitor of growth family member 3): enables, IEA
- BRPF3 (bromodomain and PHD finger containing 3): contributes to, IEA
- JADE1 (jade family PHD finger 1): contributes to, IEA; ISS
- KAT6A (lysine acetyltransferase 6A): enables, IEA
- MEAF6 (MYST/Esa1 associated factor 6): contributes to, ISS
- ING4 (inhibitor of growth family member 4): contributes to, IEA; ISS

GO term: histone H4K8 acetyltransferase activity
Catalysis of the reaction: acetyl-CoA + histone H4 L-lysine (position 8) = CoA + histone H4 N6-acetyl-L-lysine (position 8).
Identifier: GO:0043996
Synonyms: histone acetylase activity (H4-K8 specific); histone acetyltransferase activity (H4-K8 specific); histone lysine N-acetyltransferase activity (H4-K8 specific)
Parent terms: is a histone H4 acetyltransferase activity
